phosphatidylinositol 3-kinase complex, class III, type II
Xenopus tropicalis, Gene Ontology annotations

A class III phosphatidylinositol 3-kinase complex that is involved in vacuolar protein sorting (VPS) via endosomes. In budding yeast, this complex consists of Vps30p, Vps34p, Vps38 and Vps15p.

Identifier: GO:0034272
Parent terms: is a phosphatidylinositol 3-kinase complex, class III
Aspect: cellular component
Evidence codes: IBA biological aspect of ancestor

Genes annotated directly (3):
- becn1 (beclin 1, autophagy related): part of, IBA
- pik3c3 (phosphatidylinositol 3-kinase catalytic subunit type 3): part of, IBA
- pik3r4 (phosphoinositide-3-kinase regulatory subunit 4): part of, IBA
